GO Biological Process GeneRIF
Organism: Drosophila melanogaster
Source: FlyEnrichr
Each entry lists genes linked to the term through PubMed papers that mention both.

N, Rap1, Ras85D, fzr, PDZ-GEF (Rap protein signal transduction (GO:0032486))
Cbs, Sin3A, Gnmt, eIF2gamma, Sam-S, jhamt (S-adenosylmethionine biosynthetic process (GO:0006556))
Cbs, Sin3A, Gnmt, eIF2gamma, Sam-S, jhamt (S-adenosylmethionine catabolic process (GO:0050843))
Cbs, Sin3A, Gnmt, eIF2gamma, Sam-S, jhamt (S-adenosylmethionine metabolic process (GO:0046500))
Atg5, CG33791, Dref, Atg9, Atg7, 192347, mTor (TOR signaling (GO:0031929))
N, wol, GlcT, Uggt, Gale (UDP-glucose metabolic process (GO:0006011))
CHOp24, mop, eca, wntD, fz, por, wls, wg (Wnt protein secretion (GO:0061355))
borr, nesd, sti, ALiX, cindr, scra, shrb (abscission (GO:0009838))
CrzR, Ir84a, Crz, Aldh (acetaldehyde metabolic process (GO:0006117))
AANATL7, AANATL2, ACC, mAcon1, speck (acetyl-CoA biosynthetic process (GO:0006085))
AANATL7, AANATL2, ACC, mAcon1, speck (acetyl-CoA metabolic process (GO:0006084))
Axs, Top2, SA2, Mps1, mod(mdg4) (achiasmate meiosis I (GO:0000705))
DAAM, Moe, shot, grh, Cad96Ca (actin crosslink formation (GO:0051764))
DAAM, tau, chic, nuf, Bin1, spg, chb, spir (actin filament depolymerization (GO:0030042))
Gr22e, Met, Gr33a, jhamt, Cirl (action potential (GO:0001508))
norpA, rdgB, stmA, TrpA1, stops, trpl (activation of phospholipase C activity (GO:0007202))
scra, tum, Rho1, sti, polo (actomyosin contractile ring assembly (GO:0000915))
tum, Rho1, sti, polo, Rab1, sau (actomyosin contractile ring localization (GO:0032187))
Hsp83, Akh, Ire1, p38a, for (acylglycerol catabolic process (GO:0046464))
THADA, Ucp4C, Rh5, TrpA1, Rh6 (adaptive thermogenesis (GO:1990845))
v, Sik3, Hsp27, cry, Fs(3)Dam (adenine biosynthetic process (GO:0046084))
Adar, Hsp22, Adgf-A, Ada, hyd, gro (adenosine catabolic process (GO:0006154))
Mondo, jumu, Lgr3, Lgr4, ImpL2 (adult fat body development (GO:0007505))
mir-190, 192347, w, l(2)gl, RNaseZ, Hph, sima (aerobic respiration (GO:0009060))
Rab5, PPO1, Gr64e, PIP4K, TyrRII, TyrR, ninaE, Ir60b (alcohol catabolic process (GO:0046164))
Rab5, PPO1, Gr64e, PIP4K, TyrRII, TyrR, ninaE, Ir60b (alcohol metabolic process (GO:0006066))
HDAC6, tau, vtd, CG5188, HDAC1, alphaTub84B, san, futsch (alpha-tubulin acetylation (GO:0071929))
Tg, polo, alphaTub84B, 192347 (amino acid transport (GO:0006865))
Nep1, Nep3, Nep2, Nep4, Xbp1 (amyloid-beta metabolic process (GO:0050435))
ewg, HDAC6, Hsf, not, E2f1, cnc, nej, e(y)2 (androgen metabolic process (GO:0008209))
spoon, pre-mod(mdg4)-AD, CG42237, brp, neur, Syn, Octbeta2R, 32251 (anesthesia-resistant memory (GO:0007615))
bowl, rn, hth, Dll (antennal joint development (GO:0048098))
Hand, pyr, ths, twi, Mvl, tll, drm (anterior midgut development (GO:0007496))
S6kII, unc-104, Rab4, Dhc64C, Miro, pk, milt (anterograde axonal transport (GO:0008089))
S6kII, unc-104, Dhc64C, Miro, milt (anterograde axonal transport of mitochondrion (GO:0098957))
mir-8, SkpA, Dif, DptA, Rel, foxo, Gprk2 (antifungal peptide production (GO:0002781))
lwr, Gbp1, PGRP-LC, Tl, Fur1 (antimicrobial humoral immune response mediated by antimicrobial peptide (GO:0061844))
Tlk, Magi, Rap1, cno, kuk, Patj, baz (apical junction assembly (GO:0043297))
baf, Drep4, Drep1, Dcp-1, Dronc, Bruce, Drep2, Drep3 (apoptotic DNA fragmentation (GO:0006309))
Tre1, G9a, HDAC6, HDAC1, dnk (arginine catabolic process to glutamate (GO:0019544))
